Profound hearing impairment
Homo sapiens, DisGeNET, all sources

UMLS: C4022756
Class: Disease or Syndrome

Score 0.1 to 0.3 (2):
EPS8, SLITRK6

Score below 0.1, mostly text-mined (5):
- GJB2 (gap junction protein beta 2)
- OTOF (otoferlin)
- GJB3 (gap junction protein beta 3)
- LMX1A (LIM homeobox transcription factor 1 alpha)
- KCNQ4 (potassium voltage-gated channel subfamily Q member 4)
